Compound: BROLAMFETAMINE
Species: Homo sapiens
Database: Probes & Drugs

Targets (27):
- HTR2A (5-hydroxytryptamine receptor 2A): biochemical pActivity 7.39
- ADRA2A (adrenoceptor alpha 2A): biochemical pActivity 5.37
- HTR4 (5-hydroxytryptamine receptor 4): biochemical pActivity 7.35
- ADRB2 (adrenoceptor beta 2): biochemical pActivity 6.52
- SLC6A4 (solute carrier family 6 member 4): biochemical pActivity 5.07
- HTR3B (5-hydroxytryptamine receptor 3B): biochemical pActivity 7.35
- CHRM3 (cholinergic receptor muscarinic 3): biochemical pActivity 5.94
- HTR5A (5-hydroxytryptamine receptor 5A): biochemical pActivity 5.27
- SIGMAR1 (sigma receptor chaperone 1): biochemical pActivity 5.66
- HTR3A (5-hydroxytryptamine receptor 3A): biochemical pActivity 7.35
- HTR1B (5-hydroxytryptamine receptor 1B): biochemical pActivity 5.48
- HRH1 (histamine receptor H1): biochemical pActivity 5.04
- HTR1D (5-hydroxytryptamine receptor 1D): biochemical pActivity 5.48
- HTR1E (5-hydroxytryptamine receptor 1E): biochemical pActivity 6.05
- HTR6 (5-hydroxytryptamine receptor 6): biochemical pActivity 5.26
- HTR2C (5-hydroxytryptamine receptor 2C): agonist; biochemical pActivity 7.85; cellular pActivity 7.19
- HTR5BP (5-hydroxytryptamine receptor 5B, pseudogene): biochemical pActivity 7.35
- ADRB1 (adrenoceptor beta 1): biochemical pActivity 5.62
- HTR2B (5-hydroxytryptamine receptor 2B): biochemical pActivity 7.39
- CPT2 (carnitine palmitoyltransferase 2): biochemical pActivity 6.09
- ADRA2C (adrenoceptor alpha 2C): biochemical pActivity 6.23
- NISCH (nischarin): biochemical pActivity 5.8
- ADRA2B (adrenoceptor alpha 2B): biochemical pActivity 5.82
- HTR1A (5-hydroxytryptamine receptor 1A): biochemical pActivity 5.48
- HTR1F (5-hydroxytryptamine receptor 1F): biochemical pActivity 5.48
- HTR7 (5-hydroxytryptamine receptor 7): biochemical pActivity 7.35
- MAOA (monoamine oxidase A): biochemical pActivity 4.0
